Gene list: Malignant Squamous Cell Neoplasm
Species: Homo sapiens
Database: Enrichr library DisGeNET
Set type: genes associated with a disease
Resource: https://www.disgenet.org

Genes (150):
- MGMT (O-6-methylguanine-DNA methyltransferase)
- HMOX1 (heme oxygenase 1)
- RHBDF1 (rhomboid 5 homolog 1)
- CYP2J2 (cytochrome P450 family 2 subfamily J member 2)
- TBC1D9 (TBC1 domain family member 9)
- MUC1 (mucin 1, cell surface associated)
- MMP19 (matrix metallopeptidase 19)
- MIRLET7B (microRNA let-7b)
- KLRK1 (killer cell lectin like receptor K1)
- PIK3CG (phosphatidylinositol-4,5-bisphosphate 3-kinase catalytic subunit gamma)
- AR (androgen receptor)
- MMP10 (matrix metallopeptidase 10)
- CRP (C-reactive protein)
- CDKN2A (cyclin dependent kinase inhibitor 2A)
- WRAP53 (WD repeat containing antisense to TP53)
- CHPT1 (choline phosphotransferase 1)
- TP63 (tumor protein p63)
- MICA (MHC class I polypeptide-related sequence A)
- HSPB3 (heat shock protein family B (small) member 3)
- DLEC1 (DLEC1 cilia and flagella associated protein)
- CCAT2 (colon cancer associated transcript 2)
- MT-CO2 (mitochondrially encoded cytochrome c oxidase II)
- CD34 (CD34 molecule)
- CYP2E1 (cytochrome P450 family 2 subfamily E member 1)
- MMP12 (matrix metallopeptidase 12)
- MIR34B (microRNA 34b)
- RAD52 (RAD52 DNA repair protein)
- TNFRSF10B (TNF receptor superfamily member 10b)
- ABCB1 (ATP binding cassette subfamily B member 1)
- ROS1 (ROS proto-oncogene 1, receptor tyrosine kinase)
- IL7R (interleukin 7 receptor)
- MIR214 (microRNA 214)
- PIK3CB (phosphatidylinositol-4,5-bisphosphate 3-kinase catalytic subunit beta)
- EPO (erythropoietin)
- PTGS2 (prostaglandin-endoperoxide synthase 2)
- PIK3CA (phosphatidylinositol-4,5-bisphosphate 3-kinase catalytic subunit alpha)
- FOXP3 (forkhead box P3)
- FANCD2 (FA complementation group D2)
- DCC (DCC netrin 1 receptor)
- ALK (ALK receptor tyrosine kinase)
- CYP1B1 (cytochrome P450 family 1 subfamily B member 1)
- XRN1 (5'-3' exoribonuclease 1)
- KLRC4-KLRK1 (KLRC4-KLRK1 readthrough)
- MLH1 (mutL homolog 1)
- GJB2 (gap junction protein beta 2)
- TGFB1 (transforming growth factor beta 1)
- DKC1 (dyskerin pseudouridine synthase 1)
- EIF4E (eukaryotic translation initiation factor 4E)
- GALNT7 (polypeptide N-acetylgalactosaminyltransferase 7)
- NAT2 (N-acetyltransferase 2)
- CD274 (CD274 molecule)
- MMP13 (matrix metallopeptidase 13)
- MET (MET proto-oncogene, receptor tyrosine kinase)
- CHEK2 (checkpoint kinase 2)
- FGF3 (fibroblast growth factor 3)
- STMN1 (stathmin 1)
- DDR2 (discoidin domain receptor tyrosine kinase 2)
- HOTAIR (HOX transcript antisense RNA)
- FHIT (fragile histidine triad diadenosine triphosphatase)
- LTO1 (LTO1 maturation factor of ABCE1)
- BRCA2 (BRCA2 DNA repair associated)
- SOX2 (SRY-box transcription factor 2)
- IL2 (interleukin 2)
- COL7A1 (collagen type VII alpha 1 chain)
- BRMS1 (BRMS1 transcriptional repressor and anoikis regulator)
- IGF1R (insulin like growth factor 1 receptor)
- EGF (epidermal growth factor)
- SESN2 (sestrin 2)
- ALDH1A1 (aldehyde dehydrogenase 1 family member A1)
- FGFR1 (fibroblast growth factor receptor 1)
- HSPB2 (heat shock protein family B (small) member 2)
- KRT5 (keratin 5)
- KRAS (KRas proto-oncogene, GTPase)
- MSH2 (mutS homolog 2)
- CRCT1 (cysteine rich C-terminal 1)
- LTA4H (leukotriene A4 hydrolase)
- WNT10A (Wnt family member 10A)
- SPP1 (secreted phosphoprotein 1)
- PIN1 (peptidylprolyl cis/trans isomerase, NIMA-interacting 1)
- CTSL (cathepsin L)
- TRIM14 (tripartite motif containing 14)
- CCND1 (cyclin D1)
- HSPB1 (heat shock protein family B (small) member 1)
- SERPINB3 (serpin family B member 3)
- ERCC2 (ERCC excision repair 2, TFIIH core complex helicase subunit)
- ABCG2 (ATP binding cassette subfamily G member 2 (JR blood group))
- RNF6 (ring finger protein 6)
- NEAT1 (nuclear paraspeckle assembly transcript 1)
- CDCP1 (CUB domain containing protein 1)
- POLH (DNA polymerase eta)
- CDK2 (cyclin dependent kinase 2)
- NOTCH1 (notch receptor 1)
- DDX53 (DEAD-box helicase 53)
- PIK3CD (phosphatidylinositol-4,5-bisphosphate 3-kinase catalytic subunit delta)
- S100A4 (S100 calcium binding protein A4)
- TP53 (tumor protein p53)
- PTEN (phosphatase and tensin homolog)
- BCL2 (BCL2 apoptosis regulator)
- GLI1 (GLI family zinc finger 1)
- DELEC1
- CHFR (checkpoint with forkhead and ring finger domains)
- TGFBR2 (transforming growth factor beta receptor 2)
- IL10 (interleukin 10)
- MMP26 (matrix metallopeptidase 26)
- PMPCB (peptidase, mitochondrial processing subunit beta)
- MMP2 (matrix metallopeptidase 2)
- USP1 (ubiquitin specific peptidase 1)
- SERPINB4 (serpin family B member 4)
- CCHCR1 (coiled-coil alpha-helical rod protein 1)
- CCNA1 (cyclin A1)
- COL11A1 (collagen type XI alpha 1 chain)
- BIN1 (bridging integrator 1)
- GPX1 (glutathione peroxidase 1)
- ADAM15 (ADAM metallopeptidase domain 15)
- MTOR (mechanistic target of rapamycin kinase)
- IL4 (interleukin 4)
- NAT1 (N-acetyltransferase 1)
- KLF5 (KLF transcription factor 5)
- BLM (BLM RecQ like helicase)
- GSTM1 (glutathione S-transferase mu 1)
- TP73 (tumor protein p73)
- CD68 (CD68 molecule)
- MTHFR (methylenetetrahydrofolate reductase)
- CLIC4 (CLIC family member 4)
- IFNG (interferon gamma)
- ZFX (zinc finger protein X-linked)
- CSF2 (colony stimulating factor 2)
- SLC45A2 (solute carrier family 45 member 2)
- EGFR (epidermal growth factor receptor)
- MDM2 (MDM2 proto-oncogene)
- MMP7 (matrix metallopeptidase 7)
- LZTS1 (leucine zipper tumor suppressor 1)
- DPYD (dihydropyrimidine dehydrogenase)
- ATP2A2 (ATPase sarcoplasmic/endoplasmic reticulum Ca2+ transporting 2)
- ARHGAP24 (Rho GTPase activating protein 24)
- TSC1 (TSC complex subunit 1)
- MMP9 (matrix metallopeptidase 9)
- INTS2 (integrator complex subunit 2)
- RECQL4 (RecQ like helicase 4)
- ING1 (inhibitor of growth family member 1)
- AKR1A1 (aldo-keto reductase family 1 member A1)
- SEPTIN1
- ETS1 (ETS proto-oncogene 1, transcription factor)
- LINC01133 (long independently transcribed non-coding RNA 1133)
- NLRP1 (NLR family pyrin domain containing 1)
- CCL8 (C-C motif chemokine ligand 8)
- DNAJC2 (DnaJ heat shock protein family (Hsp40) member C2)
- SLC5A5 (solute carrier family 5 member 5)
- ZNF750 (zinc finger protein 750)
- DHDDS (dehydrodolichyl diphosphate synthase subunit)
